Gene list: LEM domain
Organism: Homo sapiens
Source: Harmonizome dataset InterPro Predicted Protein Domain Annotations
Set type: protein domain
Association: protein-protein domain associations by sequence similarity to domain signatures
Measurement: association by computational motif search
Link: https://www.ebi.ac.uk/interpro/entry/IPR003887

Genes (7):
- ANKLE2 (ankyrin repeat and LEM domain containing 2)
- EMD (emerin)
- LEMD1 (LEM domain containing 1)
- LEMD3 (LEM domain containing 3)
- ANKLE1 (ankyrin repeat and LEM domain containing 1)
- TMPO (thymopoietin)
- LEMD2 (LEM domain nuclear envelope protein 2)
